Organism: Homo sapiens
Source: Harmonizome dataset GeneRIF Biological Term Annotations
Set type: biological term
Association: gene-biological term associations from literature-supported statements describing functions of genes
Measurement: association by literature curation

Genes (41):
ACE2, AKR1C3, AMH, AMHR2, APC, AQP1, AR, ATRX, CCL5, CDH2, CDH3, CGA, CXCL10, CYP11A1, CYP19A1, CYP2R1, DLK1, ERBB2, ESR1, FGF9, FH, GHRL, GPER1, HMOX1, IGF1,
IGF2, INS, INSL3, JUN, KCNMA1, KIT, LHCGR, NDRG2, NOS1, NR5A1, NR5A2, PROK1, PTGS2, STAR, TNF, ZNF461

Gene set: leydig
